Organism: Homo sapiens
Source: Enrichr library DisGeNET
Set type: genes associated with a disease
Resource: https://www.disgenet.org

Genes (30):
ADAM17, AIP, CALCA, CDC73, CDKN1B, CDKN2C, CHPT1, CIB1, DHDDS, EGFR, ERBB2, ESR1, FN1, GAST, GNAS, IGFBP3, MEN1, MLH1, PDCD4, POU2F1, PRKAR1A, PTH, QRSL1, RET, RUNX1T1,
SCTR, SDHAF2, SLC22A1, SMAD3, VHL

Set: Endocrine Gland Neoplasms
